# Noonan syndrome 7

Organism: Xenopus laevis
Source: Alliance of Genome Resources disease annotations
Evidence codes: IEA electronic annotation

A Noonan syndrome that has material basis in heterozygous mutation in the BRAF gene.

Associated genes (2):
- braf.L (B-Raf proto-oncogene, serine/threonine kinase L homeolog): implicated via orthology, IEA based on BRAF (Hsa)
- braf.S (B-Raf proto-oncogene, serine/threonine kinase S homeolog): implicated via orthology, IEA based on BRAF (Hsa)

Identifier: DOID:0060585
Synonyms: NS7
Parent terms: is a autosomal dominant disease; is a Noonan syndrome
